positive regulation of sequestering of calcium ion (GO:0051284)
Mus musculus, miEAA, GO Annotations indirect mature

microRNAs (12):
mmu-miR-26a-5p, mmu-miR-185-5p, mmu-miR-1943-5p, mmu-miR-3473a, mmu-miR-425-5p, mmu-miR-24-3p, mmu-miR-149-5p, mmu-miR-19b-3p, mmu-miR-883b-5p, mmu-miR-301b-3p, mmu-miR-882, mmu-miR-17-5p
